Transcription factor: ZNF852 (zinc finger protein 852)
Species: Homo sapiens
Database: ChEA3 tissue library, circulatory
Content: genes co-expressed with the factor in samples of this tissue

Co-expressed genes (300):
MTND6P32 RP11-5P18.1 RPL21P32 MFSD6L MTND6P18 PRSS2 TRGV1 RP11-802O23.4 TRBV6-2 RP11-49G2.4 TRBV3-2 ZNF630 RP11-297K7.1 BHLHE22 RP11-163O19.10 PTTG2 TRAV23DV6 MTCO1P4 SNRPGP20 KLRF1 KRT18P46 OR51E1 TBXT GABRR1 UBASH3A
ADAM30 RPEP5 SIGLEC12 MTCO2P4 GRP AC131056.6 KRTAP4-2 CMA1 TMEM95 RP11-471L13.3 RNASE2 OR7A1P MTND6P9 LAD1 RP3-468K18.7 FCAMR RP11-12K11.1 RP11-64C12.7 AC008834.2 RP11-278L15.3 WDR95P HEATR9 TRBV9 PAGE5 LILRA4
AC104306.4 RHOQP3 RP11-96F8.1 GFRA4 RP11-665E10.1 CH17-219N22.1 SPTLC1P2 CTD-2218K11.3 CAMP CTD-2060F24.1 RP11-252I14.1 RP11-200A13.1 NTAN1P2 CYCSP48 RP11-568J23.7 SPACA5 SLN RP11-505O17.1 HLA-DQB2 RP11-383F6.1 MRPS21P2 MTND6P15 TRAJ47 RP11-268I9.1 CLIC4P1
TMIGD2 RP11-3J10.7 DNASE2B ZNF90P2 RP11-866E20.1 CRYGA RP11-1217F2.17 EGFL6 DAO RP11-1084A12.1 TRGJ1 TRGJ2 TEX12 SSX4 SSX4B SERPINE3 RARRES2P3 CCL17 CYP7A1 MRPS10P1 MRPS36P3 CYCSP17 RARRES2P5 RP1-169I5.4 RP11-481K16.2
RPS27P5 SRIP1 AC072061.2 TRAJ49 ZNF781 ZNF846 AC018693.5 IL4 LRRC63 PTPN20CP FABP5P12 APOC4-APOC2 HSPD1P6 RP11-16E23.4 RP3-468K18.5 RP11-417D4.1 SPINK1 KIF4CP CASKP1 MMP7 MEIKIN VN2R17P IL19 CD40LG ECRG4
AC079199.2 MTND5P2 NDUFB4P4 CES1P2 CTD-2014N11.1 SIT1 RP11-89K11.1 RP11-237P21.1 PPFIA2 RP11-404F10.6 RP5-892F13.2 RP11-39E3.4 PTH TSLP RP11-822E23.5 NF1P10 SEMA5B RP11-57K17.1 MT1P3 MTND2P21 RP11-240G22.1 RP11-578C11.2 KIAA1586 RP11-346E8.1 RPS15AP38
RP11-284B18.3 DNAI2 BTF3P6 MTND6P7 SLC22A1 RP11-65B23.3 ASS1P1 FAM27E2 AC003006.7 SLC28A3 RAP1BP2 NINJ2 H4C12 LA16C-17H1.3 CSF2 SNRPCP14 KARS1P2 RP11-569D9.5 NUP62CL MUSTN1 KIF27 RP11-419L20.2 GRHL1 XKRYP6 RLN1
RSL24D1P9 RP11-452D12.1 RP11-58A11.2 UMODL1 TMEM255A RPL23AP25 ZCCHC12 CTA-292E10.7 CCDC175 JAKMIP1 METTL25 CDC50B NCAPGP1 HAAO RP11-333E13.2 RP11-560A7.1 EXTL2P1 SERPINB13 RASGEF1A RP11-134E15.2 CD1D RP11-52B19.1 NPM1P49 TRIM49 LGALS17A
HLA-DPB2 PPP1R2P1 AKR1D1 RP11-340I6.5 LAMTOR5P1 ZMYM5 SNRPGP14 HADHAP1 TRGV6 CWF19L2 ZBTB11 MTCO2P19 AC136352.3 XKR6 RP11-626A5.2 ZNF189 ZNF736P6Y TRIM36 RP11-123C21.3 PPP1R2P5 RP11-10L12.1 VDAC2P2 RAD51B ADCYAP1 CCL26
CAP2P1 TMIGD3 ANKRD49 CST6 VNN1 CDC14A HES5 NANOGNBP3 HIGD1AP1 GGTA1P RP11-807C20.2 LCORL UQCRHP3 ATE1 PIGHP1 GNLY RPL21P38 TIMCCP1 RP11-88E18.1 RP3-378P9.2 TRMT13 RP11-124D2.1 RP11-416L21.2 TRMT1L CCL18
DDX59 GEM RP11-817O13.1 MTCYBP4 RP11-613C6.4 CENPC MT1G PLA2G7 ASTE1 RP11-272G22.3 USP9YP13 TERF1P5 SLC4A1APP1 USP32P3 PAGE2 TRAJ22 BP-21264C1.1 MRPL20P1 UGT2B29P DENND4A OTUD4P1 CDH16 XKRYP3 FABP5P6 RP1-313L4.4
AC011515.2 RP3-369A17.6 PLEKHA8P1 CENPCP1 HK3 PPP4R3A RP11-213G2.3 RPL7P14 SEPTIN4 RPS6P25 DPYS RP13-461N9.2 CCL3L1 USPL1 AC008074.1 ALDOB SNRPCP8 RAPGEF2 MPIG6B ITSN2 KAT2B RP11-471J7.1 SPATA7 SIGLEC18P RP11-758G22.1
